GO term: myoblast differentiation
Species: Rattus norvegicus
Database: Gene Ontology annotations
Description: The process in which a relatively unspecialized cell acquires specialized features of a myoblast. A myoblast is a mononucleate cell type that, by fusion with other myoblasts, gives rise to the myotubes that eventually develop into striated muscle fibers.
Identifier: GO:0045445
Synonyms: myoblast cell differentiation
Parent terms: is a cell differentiation; part of muscle structure development
Child terms with annotated genes: myoblast differentiation involved in skeletal muscle regeneration (5); myoblast fate commitment (4); myoblast development (3); cardiac muscle cell myoblast differentiation (11)
Aspect: biological process
Evidence codes: IDA direct assay; IEA electronic annotation; IEP expression pattern; ISO sequence orthology; ISS sequence or structural similarity

Genes annotated directly (15):
- Cast (calpastatin): involved in, IEP PMID:16997608
- Csrp2 (cysteine and glycine-rich protein 2): involved in, IEP PMID:8626582
- Ctnnb1 (catenin beta 1): involved in, IEP PMID:17222478
- Ddx43 (DEAD-box helicase 43): involved in, IEA
- Dtymk (deoxythymidylate kinase): involved in, IEP PMID:15748706
- Hmgcr (3-hydroxy-3-methylglutaryl-CoA reductase): involved in, IEP PMID:20336669
- Itgb1 (integrin subunit beta 1): involved in, ISS
- Kcnab1 (potassium voltage-gated channel subfamily A regulatory beta subunit 1): involved in, IEP PMID:12652645; IEA
- Kcnab2 (potassium voltage-gated channel subfamily A regulatory beta subunit 2): involved in, IEP PMID:12652645; IEA
- Kcnab3 (potassium voltage-gated channel subfamily A regulatory beta subunit 3): involved in, IEA
- Myod1 (myogenic differentiation 1): acts upstream of or within, ISO | involved in, ISS PMID:12037571
- Myog (myogenin): involved in, IEP PMID:8853901
- Nol3 (nucleolar protein 3): involved in, IDA PMID:17292893
- Nras (NRAS proto-oncogene, GTPase): involved in, IEP PMID:2425941
- Rb1 (RB transcriptional corepressor 1): involved in, ISS; IEA; ISO

Genes annotated directly: involved in, IEA; ISO (4):
- Ddx17 (DEAD-box helicase 17)
- Ddx5 (DEAD-box helicase 5)
- Maml1 (mastermind-like transcriptional coactivator 1)
- Mapk12 (mitogen-activated protein kinase 12)

Genes annotated directly: acts upstream of or within, ISO (6):
Asb2 Fgf6 Igfn1 Lgals1 Plg Shh

Genes annotated directly: involved in, ISO (5):
- Hinfp (histone H4 transcription factor)
- Mbnl1 (muscleblind-like splicing regulator 1)
- Igf1 (insulin-like growth factor 1)
- Plec (plectin)
- Plekhm3 (pleckstrin homology domain containing M3)

Further genes annotated to more specific terms (22):
Dicer1 Epas1 Grem1 Isl1 Mapk14 Megf10 Mir489 Myocd Notch1 Nrg1 Pitx1 Rbm10 Rbpj Rest Sdc1 Sox15 Srf Tbx2 Tbxt Tcf7l2 Wnt10b Xirp1
